Organism: Homo sapiens
Source: Harmonizome dataset Pathway Commons Protein-Protein Interactions
Set type: interacting protein
Association: protein-protein associations from low-throughput or high-throughput protein-protein interaction data
Measurement: association by data aggregation

Genes (4):
- ATP6V1A (ATPase H+ transporting V1 subunit A)
- PEBP1 (phosphatidylethanolamine binding protein 1)
- UBC (ubiquitin C)
- PRDX5 (peroxiredoxin 5)

Gene set: PTGR1
prostaglandin reductase 1. This gene encodes an enzyme that is involved in the inactivation of the chemotactic factor, leukotriene B4. The encoded protein specifically catalyzes the NADP+ dependent conversion of leukotriene B4 to 12-oxo-leukotriene B4. A pseudogene of this gene is found on chromosome 1. Alternative splicing results in multiple transcript variants. [provided by RefSeq, Mar 2009] (NCBI Entrez Gene Database, 22949)
Link: http://www.ncbi.nlm.nih.gov/gene/22949
